Set: PC(18:1(11Z)/22:2(13Z,16Z))
Species: Homo sapiens
Database: Harmonizome dataset HMDB Metabolites of Enzymes
Link: http://www.hmdb.ca/metabolites/HMDB08086
Set type: metabolite
Association: protein-metabolite associations by manual literature curation
Measurement: association by literature curation

Genes (77):
- ATP8B3 (ATPase phospholipid transporting 8B3)
- PLSCR4 (phospholipid scramblase 4)
- PLD1 (phospholipase D1)
- CHKA (choline kinase alpha)
- PCYT1B (phosphate cytidylyltransferase 1B, choline)
- ATP11C (ATPase phospholipid transporting 11C (ATP11C blood group))
- PLA2G4B (phospholipase A2 group IVB)
- APOA5 (apolipoprotein A5)
- PCTP (phosphatidylcholine transfer protein)
- PITPNM3 (PITPNM family member 3)
- PLSCR5 (phospholipid scramblase family member 5)
- LYPLA1 (lysophospholipase 1)
- PLA2G4A (phospholipase A2 group IVA)
- PTDSS1 (phosphatidylserine synthase 1)
- PLA2G5 (phospholipase A2 group V)
- ATP11B (ATPase phospholipid transporting 11B (putative))
- PITPNB (phosphatidylinositol transfer protein beta)
- PLA2G4C (phospholipase A2 group IVC)
- PEMT (phosphatidylethanolamine N-methyltransferase)
- ABCB4 (ATP binding cassette subfamily B member 4)
- PLA2G12A (phospholipase A2 group XIIA)
- PLCD3 (phospholipase C delta 3)
- PLA2G2F (phospholipase A2 group IIF)
- ATP10A (ATPase phospholipid transporting 10A (putative))
- PLD6 (phospholipase D family member 6)
- CLC (Charcot-Leyden crystal galectin)
- PLB1 (phospholipase B1)
- ATP8A1 (ATPase phospholipid transporting 8A1)
- PLSCR2 (phospholipid scramblase 2)
- LYPLA2 (lysophospholipase 2)
- ATP9A (ATPase phospholipid transporting 9A)
- PLD2 (phospholipase D2)
- LCAT (lecithin-cholesterol acyltransferase)
- PLSCR1 (phospholipid scramblase 1)
- PLA2G10 (phospholipase A2 group X)
- ATP10D (ATPase phospholipid transporting 10D (putative))
- PLA2G15 (phospholipase A2 group XV)
- PITPNA (phosphatidylinositol transfer protein alpha)
- PLA2G3 (phospholipase A2 group III)
- ARFGAP1 (ARF GTPase activating protein 1)
- PLSCR3 (phospholipid scramblase 3)
- ATP11A (ATPase phospholipid transporting 11A)
- ATP8B1 (ATPase phospholipid transporting 8B1)
- LPCAT1 (lysophosphatidylcholine acyltransferase 1)
- SGMS1 (sphingomyelin synthase 1)
- PLTP (phospholipid transfer protein)
- MOGAT2 (monoacylglycerol O-acyltransferase 2)
- PLA2G2C (phospholipase A2 group IIC)
- PLA2G4E (phospholipase A2 group IVE)
- PLA2G2D (phospholipase A2 group IID)
- LPCAT3 (lysophosphatidylcholine acyltransferase 3)
- PLA2G2E (phospholipase A2 group IIE)
- LRAT (lecithin retinol acyltransferase)
- PLD3 (phospholipase D family member 3)
- PCYT1A (phosphate cytidylyltransferase 1A, choline)
- PLA2G1B (phospholipase A2 group IB)
- PITPNM2 (phosphatidylinositol transfer protein membrane associated 2)
- PLA2G4F (phospholipase A2 group IVF)
- SCGB1A1 (secretoglobin family 1A member 1)
- PITPNM1 (phosphatidylinositol transfer protein membrane associated 1)
- PLA2G6 (phospholipase A2 group VI)
- ATP10B (ATPase phospholipid transporting 10B (putative))
- ATP8A2 (ATPase phospholipid transporting 8A2)
- PNPLA6 (patatin like domain 6, lysophospholipase)
- PLA2G2A (phospholipase A2 group IIA)
- PLA2G4D (phospholipase A2 group IVD)
- CEPT1 (choline/ethanolamine phosphotransferase 1)
- ATP8B4 (ATPase phospholipid transporting 8B4 (putative))
- PEBP1 (phosphatidylethanolamine binding protein 1)
- SGMS2 (sphingomyelin synthase 2)
- ATP8B2 (ATPase phospholipid transporting 8B2)
- LPCAT2 (lysophosphatidylcholine acyltransferase 2)
- PEBP4 (phosphatidylethanolamine binding protein 4)
- PLD4 (phospholipase D family member 4)
- BDH1 (3-hydroxybutyrate dehydrogenase 1)
- PLA2G12B (phospholipase A2 group XIIB)
- CHPT1 (choline phosphotransferase 1)
